Organism: Drosophila melanogaster
Source: Alliance of Genome Resources curated wild-type expression

Genes expressed here (1):
- ph-p (polyhomeotic proximal): (adult stage, in situ reporter)

Structure: subregion BO of AMMC zone B
Subregion of AMMC zone B. This region is the outer part of this bundle of Johnston organ axons and it is rich with their presynapses.
Identifier: FBbt:00047902
Synonyms: antennal mechanosensory and motor center subarea BO; Johnston organ neuron bundle BO; JON bundle BO; JON-BO; outer part of bundle B; primary auditory center subarea BO
Parent terms: is a synaptic neuropil subdomain; part of antennal mechanosensory and motor center zone B
